ETV2 (ETS variant transcription factor 2)
Homo sapiens, ChEA3 tissue library, all tissues

Content: genes co-expressed with the factor in samples of this tissue

Co-expressed genes (300):
RP11-727F15.14, FAM187B, SPATA31F1, TNP1, RNF151, RP11-404K5.2, SPATA31A6, RP11-578F21.4, GARIN5B, GOLGA6L22, SRRM5, H1-7, C20orf173, ACTL7B, RP11-566K19.5, GARIN3, AC130709.1, PRM3, RP11-457D20.2, LELP1, GOLGA6L7, CFAP144P1, TEX44, RP11-100G15.12, TBATA,
RP11-613H2.1, KIF2B, OR2H1, GOLGA6L10, TMEM191C, C20orf141, TMCO5B, TSSK6, RP11-104H15.12, TTLL8, CCDC54, BPIFA3, RP11-360D2.1, TBC1D28, C10orf120, TMEM191A, GARIN1B, PRR30, PRM1, PCSK4, DNAJB8, TXNDC2, GOLGA6D, CAPZA3, GARIN6,
HMGB4, OR7E156P, CCDC185, SPATA31E1, RNF133, SPATA3, RP11-1379J22.7, GOLGA6L5P, CCDC188, GOLGA6L2, RP11-526D8.7, GOLGA6L6, SPATA31F2P, SPATA31D1, TSKS, C3orf22, GOLGA6B, DRICH1, SPEM2, ODF1, SMCP, RNF148, RP11-244K5.6, TMEM31, UBL4B,
SLC6A10P, ZDHHC19, SPACA4, RP11-798K23.3, GTF2IP20, BOD1L2, FSCB, CTB-134H23.2, TCP11, GTSF1L, TRIM42, CBY2, SPPL2C, PRM2, TPPP2, PGK2, DUSP21, CABS1, PRSS37, OR7E101P, GOLGA2P6, SPATA31C2, SPATA31D5P, OR7E104P, SPANXN5,
RP11-114H24.2, C10orf62, CIMAP1D, TPD52L3, SPZ1, TMCO2, FAM153A, SPMAP1, UBQLN3, PRNT, ADAM6, ACSBG2, ACTRT2, HLA-F, SOFU1, PPP1R2C, TBC1D3F, MROH5, RP11-486O13.5, SMKR1, RP11-15B24.3, HOMER2P2, SPEM1, GOLGA6L17P, ZMYND15,
TSSK2, SEPTIN4, SPATA31A1, SPATA31C1, NSUN4, LRTM3, HOMER2P1, IQCF4P, TBC1D3B, ELOA2, RP11-266L9.3, RNASEH1P2, SPATA31A3, CALR3, GOLGA6C, PHF7, RP11-384K6.6, FAM209A, FNDC8, TBC1D26, C16orf78, RP4-816N1.8, RP11-1023L17.2, NPIPB4, ACKR5,
RP11-974F13.5, TBC1D3G, OR11K1P, RP11-98J23.1, ACTL7A, CTC-441N14.4, TMEM191B, SPATA31A5, RP11-483E23.2, NPIPB6, GOLGA6L3P, GOLGA8F, CTA-246H3.8, C21orf140, EIF4BP8, FAM238B, OXCT2, GARIN1A, NEFHP1, SOX30, DNAJB7, RTP5, LMNTD2, AXDND1, RP11-848G14.5,
UBE2U, U51561.1, H1-9P, CRISP2, NPIPB7, TMPRSS4, FBXO39, TBC1D3P2, TRIM17, GOLGA8K, GARIN2, LRRC37A6P, GTF2IP12, AKAP4, SPANXN1, TEKT5, ERICH2, RP11-566K19.9, STPG3, MS4A14, TBC1D29P, EVX1, RP11-402G3.5, TBC1D3P1, LRRC74A,
KRT33A, GOLGA8O, RP11-24M17.5, RP11-823P9.3, UBQLNL, HSFY1P1, AC000095.12, TEX55, DUSP15, RGS22, FAM209B, C22orf31, CCDC196, FAM186A, OLFM5P, RP11-147L13.7, LRRC37A3, EVX2, NT5DC4, RP11-91K8.4, ASPDH, DBIL5P, ETNK2, MYH7B, TEX38,
GOLGA2P9, SPATA31D3, ALLC, CDK11A, ZNF513, SPATC1, SUMO1P1, MS4A6E, TEX56P, TSSK3, CLPB, OR5E1P, DNAJC4, FAM153B, RP11-249L12.1, MEX3B, VN1R2, MARCHF10, EQTN, HSPA1L, SPMAP2, IRGC, CCDC136, SPATA32, VCY,
VCY1B, GARIN4, RP13-254B10.1, ANKRD53, ANKRD30BP3, AF131216.1, CH507-42P11.2, TBC1D3I, FUNDC2P2, OXCT2P1, CYLC2, GIGYF2, CCDC63, DDI1, LINC01347, ZSWIM9, GOLGA8T, AP2A1, GOLGA6A, PRSS54, CCDC187, ISG20L2, CCDC116, C22orf46P, RP11-403F21.4,
RAD21L1, TRBV7-6, FAM90A1, CABYR, TSPAN16, CTAGE1, BANF2, RIMBP3, HSFY2, COX8C, AKAP3, TBC1D3, RPL23AP51, TRMT5, TP53TG5, AKNAD1, RP11-726G1.1, ST6GALNAC2, SIRPD, CCDC9, MTRNR2L11, FNDC11, AKAP1, RP11-527L4.9, GOLGA6L4
